Set: golgi-associated vesicle
Species: Homo sapiens
Database: Harmonizome dataset COMPARTMENTS Text-mining Protein Localization Evidence Scores
Description: Any vesicle associated with the Golgi complex and involved in mediating transport within the Golgi or between the Golgi and other parts of the cell. (Gene Ontology, GO_0005798)
Set type: cellular component
Association: protein-cellular component associations from automated text-mining of biomedical literature
Measurement: association by text-mining

Genes (361):
ARF1, MYO1G, ARHGAP45, COPE, COPB2, AKAP13, KRT38, CDKN2A, ARFGAP2, HLA-A, GOLPH3, ARF3, SAR1A, RAB1B, COPA, RAP2B, KRT37, ARFGAP3, COPZ1, COPZ2, KRT36, SLC35A1, ARF4, NSF, TGOLN2,
SLC35A3, ADORA3, COPG1, COPB1, ARHGAP23, SEC24D, ARF5, ZDHHC3, COPG2, LMAN1, KCNK3, ARHGAP20, GOSR2, CHPF, UGGT2, ZDHHC17, ARHGAP25, ARHGAP12, ARHGAP19, RAB1A, SCYL1, UGT2B17, CYTH1, ANXA4, EXOC3,
BATF2, ARHGAP22, AZIN1, ARHGAP9, HLA-C, ZDHHC13, KDELR1, MGAM, SRGAP1, STX5, ARFIP1, TMED2, ARHGAP6, ST8SIA6, ARHGAP26, GMIP, SLC35F1, MMGT1, CORO7, STPG1, RCAN1, STX6, ASAP1, B4GALT3, B4GALT2,
AP2S1, SEC13, COG6, CASD1, RAB2A, CHN1, ST8SIA5, ARHGAP27, ABCA7, AP1G1, SEC24B, SRGAP3, RAPSN, ENTPD5, RER1, RAB6C, B4GALT5, ARHGAP21, PLD1, PEX11B, RAB41, ARHGAP15, ARHGAP24, ARHGAP17, IGLV1-50,
ETFA, ARHGAP5, RHOU, GCNT1, PGRMC1, ARCN1, SCAMP2, SEH1L, ACP3, CHSY3, SEC24C, TF, NUP85, ARHGAP4, RAB8A, DCTN1, SEC23A, SLC35A2, GPR15, EXOC6, RHO, HAL, SCAMP1, CSN1S1, CDC42,
PIK3R1, SCFD1, TMED10, ADAR, PIK3R2, SLC35B4, SLC2A8, RGS19, EXOC2, MAFG, HBA1, LMAN2, ARF6, HBA2, UGGT1, SLC2A12, NCDN, AP1B1, CST3, KIF5C, ENTPD4, ARHGAP10, PI4KA, MIDN, A2M,
SCAMP5, ERGIC2, COG8, GOLGA3, MIA2, ADCYAP1R1, STARD8, ADGRL1, CHN2, HLA-B, PRKD1, C19orf48P, DPAGT1, B4GALT1, RAB6A, CAPN8, KCNK9, ERVW-1, HSPA4, PLD2, GCNT4, NUP133, PNPLA2, BICD1, RAB33A,
PDE4C, ATP2C1, DNAH8, GNL1, CYB5R3, RASD1, CTSB, CTSH, AGAP1, RGS9BP, TYR, CSTA, INS, ST3GAL5, WDR36, RACGAP1, SCAMP3, DNAJA2, NUP37, ARAP1, KLRC3, HELB, RAB33B, FIG4, GCNT2,
RABEP1, KRT32, LGALS7, SCNN1G, HSPA8, KLC2, KRT35, DYM, ST6GAL1, KIF13A, BNIP1, RAB3A, ARHGAP1, CDK13, FLNB, TAPBP, TRAC, CALR, GSTM1, RDH5, MIA3, SLC9A7, CTBP1, ARHGAP18, CTBS,
COG4, SIGLEC7, RAB8B, PLIN3, MGAT5, TAP1, AP1S1, PRB3, SH3KBP1, CD4, AP2B1, AP1AR, UTY, ADORA2B, SAV1, MAFF, COG5, TG, SSX2IP, RFK, SYNRG, NUP107, NAPG, RPH3A, ARFRP1,
GCM2, EDF1, TSPAN7, SI, B4GALT6, KLC3, EFEMP2, ST8SIA4, CAV1, GRB14, ULBP2, VAMP2, RAB3D, KRT75, RAC2, COG7, VAMP7, B3GALT4, TFAP2A, FNDC3A, ALB, BOLL, MYO5A, BCL2A1, TNKS2,
STX17, MAP9, GOLGA5, MAF, KRT31, MIA, BET1, FTCD, TRIM32, AP1M1, EBAG9, PPAN, STX18, DBNL, CD207, TECR, PMP2, BICD2, GADD45A, GSAP, HLA-DQB1, MAFB, RACK1, CIDEC, ACE,
DBN1, RPS13, RPL19, ITGA2, CABIN1, SPINT1, PDE4B, DRD3, AP1M2, HAS1, NDN, KRT83, DMRT1, SCG3, SLC25A17, HLA-DRB1, BSCL2, CAT, PLIN2, OSGEP, NUP153, HPD, GGA3, CTSL, AHRR,
DDIT3, CDK5R1, MRM2, DDOST, GCDH, CAND1, CD80, SCARF1, TARP, FYB1, PGAM2, NCS1, AASDHPPT, MRS2, RAB13, SREBF2, CDK11A, PDE4D, SLPI, TFR2, YWHAB, CANX, CCNE1, IL2, FOXL2,
BPGM, PGAM1, M6PR, ERP29, VAPA, SLC6A4, C4A, PEX3, TPPP, SORL1, KCNJ3
